Disease: Tay-Sachs disease
Species: Danio rerio
Database: Alliance of Genome Resources disease annotations
Description: A GM2 gangliosidosis that is characterized onset in infancy of developmental retardation, followed by paralysis, dementia and blindness, with death in the second or third year of life and has material basis in homozygous or compound heterozygous mutation in the alpha subunit of the hexosaminidase A gene (HEXA) on chromosome 15q23.
Identifier: DOID:3320
Synonyms: amaurotic familial idiocy; B variant GM2 gangliosidosis; deficiency disease hexosaminidase A; Gangliosidosis G(M2), Type I; Gangliosidosis, GM2, type I (B variant); GM2-GANGLIOSIDE ACCUMULATION
Parent terms: is a GM2 gangliosidosis
Child terms with annotated genes: GM2 gangliosidosis, AB variant (1)
Evidence codes: IEA electronic annotation

Associated genes (1):
- hexa (hexosaminidase subunit alpha): implicated via orthology, IEA based on HEXA (Hsa), Hexa (Mmu)

Further genes annotated to more specific terms (1):
gm2a
